Organism: Homo sapiens
Source: Enrichr library Rummagene transcription factors
Set type: gene sets mined from supplementary tables of open-access papers
Resource: https://rummagene.com/

Genes (23):
- ADAMTS4 (ADAM metallopeptidase with thrombospondin type 1 motif 4)
- C1QC (complement C1q C chain)
- CD163 (CD163 molecule)
- CEP164 (centrosomal protein 164)
- CNRIP1 (cannabinoid receptor interacting protein 1)
- DAPP1 (dual adaptor of phosphotyrosine and 3-phosphoinositides 1)
- DNAJC18 (DnaJ heat shock protein family (Hsp40) member C18)
- GGT5 (gamma-glutamyltransferase 5)
- IL1RAP (interleukin 1 receptor accessory protein)
- LAPTM5 (lysosomal protein transmembrane 5)
- MYO1F (myosin IF)
- NAP1L1 (nucleosome assembly protein 1 like 1)
- PAK2 (p21 (RAC1) activated kinase 2)
- PALMD (palmdelphin)
- PRXL2C (peroxiredoxin like 2C)
- RAB23 (RAB23, member RAS oncogene family)
- RNFT1 (ring finger protein, transmembrane 1)
- RPGR (retinitis pigmentosa GTPase regulator)
- SDC3 (syndecan 3)
- THEMIS2 (thymocyte selection associated family member 2)
- TMEM255B (transmembrane protein 255B)
- TMEM273 (transmembrane protein 273)
- ZFP36 (ZFP36 zinc finger CCCH-type)

Set: PMC10363146-41598 2023 38681 MOESM1 ESM.pdf-329-SP140L SP140L
Study: PMC10363146
